# glomerular parietal epithelial cell development

Organism: Homo sapiens
Source: Gene Ontology annotations
Aspect: biological process
Evidence codes: IEP expression pattern

The process whose specific outcome is the progression of a glomerular parietal epithelial cell over time, from its formation to the mature structure. Glomerular parietal epithelial cells are specialized epithelial cells that form tight junctions as a barrier to protein transport.

Genes annotated directly (1):
- FOXJ1 (forkhead box J1): involved in, IEP PMID:9530170

Identifier: GO:0072016
Synonyms: Bowman's capsule development
Parent terms: is a glomerular epithelial cell development; is a animal gross anatomical part developmental process; part of glomerular parietal epithelial cell differentiation
